# resistance to chemicals: increased (benzyl isothiocyanate)

Organism: Saccharomyces cerevisiae S288C
Source: Saccharomyces Genome Database phenotype annotations

Genes whose perturbation gives this phenotype (12):
- YML100W-A (uncharacterized protein): overexpression, classical genetics PMID:31222108
- BAP2 (branched-chain amino acid permease BAP2): overexpression, classical genetics PMID:31222108
- STP1 (Stp1p): overexpression, classical genetics PMID:31222108
- ATP10 (Atp10p): overexpression, classical genetics PMID:31222108
- MTW1 (MIND complex subunit MTW1): overexpression, classical genetics PMID:31222108
- RTS3 (Rts3p): overexpression, classical genetics PMID:31222108
- UBP7 (ubiquitin-specific protease UBP7): overexpression, classical genetics PMID:31222108
- YGR017W (uncharacterized protein): overexpression, classical genetics PMID:31222108
- COX23 (Cox23p): overexpression, classical genetics PMID:31222108
- RCM1 (rRNA (cytosine-C5-)-methyltransferase RCM1): overexpression, classical genetics PMID:31222108
- RRT5 (Rrt5p): overexpression, classical genetics PMID:31222108
- YDR262W (uncharacterized protein): overexpression, classical genetics PMID:31222108

Parent terms: is a resistance to chemicals: increased
